microRNA set: mitotic cleavage furrow ingression (GO:1990386)
Species: Mus musculus
Database: miEAA, GO Annotations indirect mature

microRNAs (1):
mmu-miR-26a-5p
